Organism: Drosophila melanogaster
Source: Gene Ontology annotations
Aspect: molecular function
Evidence codes: IBA biological aspect of ancestor; IDA direct assay

Genes annotated directly (1):
- frc (fringe connection): enables, IDA PMID:11533660; IDA PMID:11533661; IDA PMID:17599910; IBA

Shown not to apply (3):
- Efr (ER GDP-fucose transporter): enables, IDA PMID:19948734
- nac (neuronally altered carbohydrate): enables, IDA PMID:16344471
- Ugalt (UDP-galactose transporter): enables, IDA PMID:11784306

GO term: UDP-glucuronate transmembrane transporter activity
Enables the transfer of a UDP-glucuronic acid from one side of a membrane to the other. UDP-glucuronic acid is a substance composed of glucuronic acid in glycosidic linkage with uridine diphosphate.
Identifier: GO:0005461
Synonyms: UDP-glucuronic acid transmembrane transporter activity
Parent terms: is a pyrimidine nucleotide-sugar transmembrane transporter activity; is a carboxylic acid transmembrane transporter activity
